# BENZYLAMINE

Organism: Homo sapiens
Source: Probes & Drugs

Targets (6):
- ADRA2A (adrenoceptor alpha 2A): biochemical pActivity 4.7
- ADRA2B (adrenoceptor alpha 2B): biochemical pActivity 4.7
- ADRA2C (adrenoceptor alpha 2C): biochemical pActivity 4.7
- CYP142: biochemical pActivity 7.0
- LOXL2 (lysyl oxidase like 2): cellular pActivity 4.19
- REP: biochemical pActivity 7.1
